# CG-930

Organism: Homo sapiens
Source: DSigDB
Evidence: kinase inhibitor profiling, LINCS panel

Targets (15):
- ABL1 (ABL proto-oncogene 1, non-receptor tyrosine kinase): 13.0% of control activity at 10uM
- CLK2 (CDC like kinase 2): 7.7% of control activity at 10uM
- CSNK1E (casein kinase 1 epsilon): 11.0% of control activity at 10uM
- EGFR (epidermal growth factor receptor): 5.7% of control activity at 10uM; 12.0% of control activity at 10uM; 7.4% of control activity at 10uM; 14.0% of control activity at 10uM
- EPHB6 (EPH receptor B6): 7.8% of control activity at 10uM
- ERBB3 (erb-b2 receptor tyrosine kinase 3): 4.6% of control activity at 10uM
- GAK (cyclin G associated kinase): 13.0% of control activity at 10uM
- MAPK1 (mitogen-activated protein kinase 1): 15.0% of control activity at 10uM
- MAPK10 (mitogen-activated protein kinase 10): 0.0% of control activity at 10uM
- MAPK14 (mitogen-activated protein kinase 14): 3.4% of control activity at 10uM
- MAPK8 (mitogen-activated protein kinase 8): 0.0% of control activity at 10uM
- MAPK9 (mitogen-activated protein kinase 9): 0.0% of control activity at 10uM
- NLK (nemo like kinase): 5.2% of control activity at 10uM
- RPS6KA6 (ribosomal protein S6 kinase A6): 13.0% of control activity at 10uM
- STK36 (serine/threonine kinase 36): 6.5% of control activity at 10uM
